L-aminoadipate-semialdehyde dehydrogenase [NAD(P)+] activity
Rattus norvegicus, Gene Ontology annotations

Catalysis of the reaction: (S)-2-amino-6-oxohexanoate + NAD(P)+ + H2O = L-2-aminoadipate + NAD(P)H + 2 H+.

Identifier: GO:0004043
Synonyms: L-aminoadipate-semialdehyde dehydrogenase activity
Parent terms: is a aldehyde dehydrogenase [NAD(P)+] activity
Aspect: molecular function
Evidence codes: IEA electronic annotation; ISO sequence orthology; ISS sequence or structural similarity

Genes annotated directly (1):
- Aldh7a1 (aldehyde dehydrogenase 7 family, member A1): enables, IEA; ISS; ISO
